Gene list: Driver genes in UTUC
Species: Homo sapiens
Database: IntOGen compendium of mutational cancer drivers
Parent terms: is a Cancer driver genes, all tumour types

Drivers (21):
- ARHGAP35 (Rho GTPase activating protein 35): loss of function, (11% of 28 samples, HARTWIG_WGS_UTUC_2023)
- ARID1A (AT-rich interaction domain 1A): loss of function, (21% of 28 samples, HARTWIG_WGS_UTUC_2023)
- ATM (ATM serine/threonine kinase): loss of function, (7% of 28 samples, HARTWIG_WGS_UTUC_2023)
- ATR (ATR checkpoint kinase): loss of function, (7% of 28 samples, HARTWIG_WGS_UTUC_2023)
- CLTC (clathrin heavy chain): loss of function, (7% of 28 samples, HARTWIG_WGS_UTUC_2023)
- CREBBP (CREB binding lysine acetyltransferase): loss of function, (18% of 28 samples, HARTWIG_WGS_UTUC_2023)
- EP300 (EP300 lysine acetyltransferase): loss of function, (25% of 28 samples, HARTWIG_WGS_UTUC_2023)
- ERBB3 (erb-b2 receptor tyrosine kinase 3): activating, (11% of 28 samples, HARTWIG_WGS_UTUC_2023)
- FAT1 (FAT atypical cadherin 1): activating, (11% of 28 samples, HARTWIG_WGS_UTUC_2023)
- FGFR3 (fibroblast growth factor receptor 3): activating, (21% of 28 samples, HARTWIG_WGS_UTUC_2023)
- HIP1 (huntingtin interacting protein 1): loss of function, (11% of 28 samples, HARTWIG_WGS_UTUC_2023)
- HRAS (HRas proto-oncogene, GTPase): activating, (11% of 28 samples, HARTWIG_WGS_UTUC_2023)
- MB21D2 (Mab-21 domain containing 2): loss of function, (7% of 28 samples, HARTWIG_WGS_UTUC_2023)
- MLLT6 (MLLT6, PHD finger containing): loss of function, (7% of 28 samples, HARTWIG_WGS_UTUC_2023)
- N4BP2 (NEDD4 binding protein 2): loss of function, (7% of 28 samples, HARTWIG_WGS_UTUC_2023)
- NSD2 (nuclear receptor binding SET domain protein 2): activating, (11% of 28 samples, HARTWIG_WGS_UTUC_2023)
- PABPC1 (poly(A) binding protein cytoplasmic 1): activating, (11% of 28 samples, HARTWIG_WGS_UTUC_2023)
- PIK3CA (phosphatidylinositol-4,5-bisphosphate 3-kinase catalytic subunit alpha): activating, (18% of 28 samples, HARTWIG_WGS_UTUC_2023)
- SETD1B (SET domain containing 1B, histone lysine methyltransferase): loss of function, (7% of 28 samples, HARTWIG_WGS_UTUC_2023)
- TP53 (tumor protein p53): activating, (43% of 28 samples, HARTWIG_WGS_UTUC_2023)
- TSC1 (TSC complex subunit 1): loss of function, (14% of 28 samples, HARTWIG_WGS_UTUC_2023)
